microRNA set: RFWD2
Species: Homo sapiens
Database: miEAA, NPInter precursor

microRNAs (2):
hsa-mir-107 hsa-mir-6838
